Organism: Homo sapiens
Source: Enrichr library Rare Diseases GeneRIF Gene Lists
Set type: genes associated with a disease
Resource: https://www.ncbi.nlm.nih.gov/gene/about-generif

Genes (109):
VCAN LRAT TIMP3 CFAP410 OPN1MW PCYT1A PRPH2 MED14 GUCA2A HRAS NR2E3 PGK1 C1QTNF5 BBS10 OTX2 CNGA3 IMPG1 TTLL5 CABP4 GUCY2D GNB1 KIF11 SAMD11 IQCB1 NMNAT1
RD3 KCNJ13 ATF6 CDH3 RDH12 GNAT2 AIP CCDC66 ADAMTS18 RIMS1 CFAP418 RAX2 PITPNM3 HMX1 CACNA1F SLC19A2 MFRP RBP3 CRX POC1B PRPF31 RPGRIP1 GRN ROM1 RAB28
ABCA4 EYS TULP1 CRB1 RP1L1 PJVK IFT81 CNGB3 BEST1 WHRN CHM RPE65 GUCA1A NF1 FAM161A RDH8 MERTK SEMA4A DYSF SP4 ARL2BP CEP290 CDHR1 RLBP1 CA4
OPN1SW ALMS1 KCNV2 USH2A OPN1LW NPHP4 AIPL1 TSC1 SPATA7 PDE6H SRD5A3 PRPF8 FSCN2 ADAM9 LCA5 MFSD8 RP1 RP2 CNNM4 CYP4V2 NRL GSS RDH5 RHO OTX1
PROM1 CLN3 GUCA1B ATXN7 VSX1 RPGR CERKL KIZ CEP78

Set: Cone-rod dystrophy
